Organism: Mus musculus
Source: miEAA, miRTarBase mature

microRNAs (23):
mmu-miR-10a-5p, mmu-miR-10b-5p, mmu-miR-1195, mmu-miR-1199-5p, mmu-miR-139-5p, mmu-miR-1929-5p, mmu-miR-290a-5p, mmu-miR-292a-5p, mmu-miR-301b-3p, mmu-miR-3082-5p, mmu-miR-3089-5p, mmu-miR-3097-5p, mmu-miR-339-5p, mmu-miR-363-5p, mmu-miR-5135, mmu-miR-541-5p, mmu-miR-546, mmu-miR-665-3p, mmu-miR-706, mmu-miR-709, mmu-miR-759, mmu-miR-804, mmu-miR-876-5p

microRNA set: Cyb5d2
